Organism: Mus musculus
Source: miEAA, miRTarBase mature

microRNAs (7):
mmu-let-7b-5p mmu-miR-324-3p mmu-miR-466d-5p mmu-miR-466f mmu-miR-466i-5p mmu-miR-466k mmu-miR-466l-5p

microRNA set: Frmd5
